GO term: pronephric distal tubule development
Species: Xenopus laevis
Database: Gene Ontology annotations
Description: The process whose specific outcome is the progression of the pronephric distal tubule over time, from its formation to the mature structure. A pronephric nephron tubule is an epithelial tube that is part of the pronephros.
Identifier: GO:0035777
Parent terms: is a pronephric nephron tubule development; is a distal tubule development
Child terms with annotated genes: pronephric distal tubule morphogenesis (1)
Aspect: biological process
Evidence codes: IMP mutant phenotype

Genes annotated directly (2):
- fzd8.L (frizzled class receptor 8 L homeolog): acts upstream of or within, IMP PMID:21059920
- invs.L (inversin L homeolog): acts upstream of or within, IMP PMID:21059920

Further genes annotated to more specific terms (1):
mecom.S
